Organism: Homo sapiens
Source: miRecords validated targets

Validated targets (1):
- NOTCH1 (notch receptor 1): PMID 17150773

microRNA: miR-34a
